Organism: Drosophila melanogaster
Source: Gene Ontology annotations
Aspect: molecular function
Evidence codes: IDA direct assay

Genes annotated directly (1):
- Mon1 (Monensin sensitivity 1): enables, IDA (occurs in Mon1-Ccz1 complex; has input ComplexPortal:CPX-2331) PMID:37463208

GO term: guanyl nucleotide exchange factor inhibitor activity
Binds to and stops, prevents or reduces the activity of a guanyl nucleotide exchange factor.
Identifier: GO:1990624
Parent terms: is a enzyme inhibitor activity
